# RNA methylation

Organism: Rattus norvegicus
Source: Gene Ontology annotations
Aspect: biological process
Evidence codes: ISS sequence or structural similarity

Posttranscriptional addition of a methyl group to either a nucleotide or 2'-O ribose in a polyribonucleotide. Usually uses S-adenosylmethionine as a cofactor.

Genes annotated directly (2):
- Henmt1 (HEN methyltransferase 1): involved in, ISS
- Ftsj3 (FtsJ RNA 2'-O-methyltransferase 3): involved in, ISS

Further genes annotated to more specific terms (58):
Alg9, Alkbh8, Bcdin3d, Bud23, Dalrd3, Dimt1, Emg1, Fbl, Fbll1, Ftsj1, Gtpbp3, Hsd17b10, Larp7, Lcmt2, Mettl1, Mettl15, Mettl2a, Mettl5, Mettl6, Mettl8, Mrm1, Mrm2, Mrm3, Nop2, Nsun2,
Nsun3, Nsun4, Nsun5, Nsun6, Ramac, Rnmt, Sars1, Spout1, Tarbp1, Tfb1m, Tfb2m, Tgs1, Thada, Thumpd3, Trdmt1, Trmo, Trmt1, Trmt10a, Trmt10b, Trmt10c, Trmt112, Trmt13, Trmt1l, Trmt44, Trmt5,
Trmt6, Trmt61a, Trmt9b, Tyw2, Tyw3, Wdr4, Wdr6, Zcchc4

Identifier: GO:0001510
Parent terms: is a RNA modification; is a macromolecule methylation
Child terms with annotated genes: tRNA methylation (36); rRNA methylation (21); 7-methylguanosine cap hypermethylation (1); RNA (guanine-N7)-methylation (6); snRNA methylation (1)
